Organism: Rattus norvegicus
Source: miRDB v6.0
Method: targets predicted by MirTarget, scored from 50 to 100; a score above 80 is most likely real

Predicted targets, score 80 to 90 (47):
Ambra1 Asic4 Atn1 Bicc1 Cacnb2 Cdk19 Cmtm3 Dhrs11 Ebf1 Eif5b Exoc4 Fbxo11 Gdf11 Hyou1 Inpp4b Iqcb1 Kank2 Kiaa0040 Kiaa0930 Ldlr Lmx1b Ly86 Mtmr3 Mtmr4 Nae1
Ndc1 Ndufaf4 Neurog1 Plxdc1 Ppip5k1 Psma5 Qrsl1 Ric3 Rtf2 Sinhcaf Slc41a1 Snrpd1 Srsf9 Strn3 Syngap1 Tbp Tlx1 Tnfrsf1b Ttc9 Ubl3 Usp5 Vipr1

Predicted targets, score 90 to 100 (14):
- Asah2 (N-acylsphingosine amidohydrolase 2)
- Cdca4 (cell division cycle associated 4)
- Efhd1 (EF-hand domain family, member D1)
- Kcnip1 (potassium voltage-gated channel interacting protein 1)
- Kremen1 (kringle containing transmembrane protein 1)
- Oprl1 (opioid related nociceptin receptor 1)
- Pole4 (DNA polymerase epsilon 4, accessory subunit)
- Proz (protein Z, vitamin K-dependent plasma glycoprotein)
- Satb2 (SATB homeobox 2)
- Smarcd1 (SWI/SNF related BAF chromatin remodeling complex subunit D1)
- Sort1 (sortilin 1)
- Traf3 (Tnf receptor-associated factor 3)
- Wdr55 (WD repeat domain 55)
- Zdhhc14 (zDHHC palmitoyltransferase 14)

Transcript models since retired from RefSeq, score 80 or more (3):
NM_053738 NM_001008331 NM_001025662

microRNA: rno-miR-3577
